# Increased Leukocyte Cell Number MP:0000218

Organism: Mus musculus
Source: Enrichr library MGI Mammalian Phenotype Level 4 2024
Set type: genes associated with a phenotype
Resource: http://www.informatics.jax.org/

Genes (269):
Abcb4, Dcc, Adcy1, Adipoq, Aicda, Alg1, Alg13, Alox15, Ampd3, Ank1, Ap4m1, Apbb1ip, Apoc4, Arhgap21, Arhgap26, Arhgef1, Arid4a, Arpc1b, Arpc4, Asah1, Ascl4, Bnc1, Asxl1, Atp5mk, Atp6v1c1,
Atp8b1, B4galt1, Baz2b, Bbc3, Bbs5, Bcl2l11, Bcr, Becn1, Bex1, Bex4, Bmal1, Bub1, C1ORF198, C9orf72, Camsap3, Ccdc40, Ccnt1, Ccr6, Cd27, Cd96, Cdh10, Cdh5, Cep68, Cerk, Cfap20dc,
Cgref1, Chordc1, Cldn12, Clock, Clpp, Cnppd1, Cog6, Col1a2, Col4a4, Col4a5, Cotl1, Cpe, Csnk1g1, Ctnnb1, Ctsg, Cxcl13, Cxcr2, Cxcr4, Cyb5d1, Cyba, Cyp19a1, Cyp7a1, Dbn1, Diaph1, Dnajc2,
Dop1b, Dtnbp1, Dytn, Elmo1, Epas1, Esr2, Ewsr1, Fam110b, Fam163a, Fam3d, Fasl, Fas, Fbf1, Fbxl19, Fermt3, Fgg, Flna, Flt3, Fndc3a, Foxj3, Foxp3, Fzd1, Fzd9, Gcnt1, Ggps1,
Gmds, Gmps, Gnb2, Grem2, Gsn, Gtsf1l, Hbs1l, Herc1, Hprt1, Icam1, Ifnar1, Ifng, Il10rb, Il6st, Inpp5d, INS, Insyn2b, Iqgap1, Irf8, Itgal, Itgam, Itgb2, Itgb5, Jak2, Jak3,
Jmjd4, Kash5, Kctd1, Klf3, Kmt2a, Kras, Lamp1, Lcn2, Lgals2, Lhcgr, Lhx5, Lpin3, Lss, Lta, Ltb, Ltbp1, Ly86, Mamld1, Mapkapk2, Mcidas, Mdm4, Mecom, Mefv, Mgat4b, Mical3,
Mpped2, Mrps22, Msh5, Mtss1, Mtus1, Muc2, Mxd4, Nckap1l, Ncoa3, Nedd4, Nfkb1, Nfkbia, Nherf1, Nkx2-3, Nlrp3, Nlrp6, Notum, Npm1, Nsg1, Ntaq1, Ociad1, Pdxp, Pepd, Phip, Pik3c2a,
Pik3cd, Pik3cg, Plac8, Plcd1, Pld4, Ppp1r18, Ppp2r2b, Prdm16, Prkd1, Ptgs2, Ptpn11, Ptpn6, Ptprd, Rac2, Raf1, Ralb, Retreg2, Ric8b, Zfp36, Rnf149, Rpe65, Rreb1, Ryk, Samd9l, Sbno1,
Scarb2, Scml4, Secisbp2, Selp, Selplg, Sh2b3, Sipa1, Slc13a5, Slc29a3, Slc35c1, Slc38a2, Smad3, Smc6, Snx13, Snx8, Sos1, Spta1, Ssh2, Sspn, Stat1, Stim1, Stk38, Sun1, Suz12, Swt1,
Tars3, Tbkbp1, Tcim, Tent5a, Tet2, Tex261, Tgfb1, Thbs1, THUMPD3-AS1, Timd4, Tlx1, Tmco1, Tmem100, Tmprss15, Tnf, Tnfrsf1a, Tomm20, Trim39, Trip13, Trp53, Tst, Ttc28, Tusc2, Ube2b, Ube2i,
Ube3c, Ubr7, Uhrf2, Uqcrb, Usp15, Usp21, Usp32, Utp4, Vcam1, Vhl, Was, Wbp2, Wdr45, Ywhaz, Zc3h12a, Zfp638, Zmym2, ZNF469, Znhit2
